# 242 min post first-cleavage Ce

Organism: Caenorhabditis elegans
Source: WormBase development annotations

The time period encompassing the 242nd minute post first cleavage at 20 Centigrade with respect to Sulston's lineage tree.

Genes expressed at this stage: WBPaper00040986 (94):
gadr-1, pha-4, nhr-49, mab-5, pgp-2, tbx-9, lir-2, hlh-26, myrf-2, mnm-2, nhr-171, saeg-2, sdz-38, B0310.2, nob-1, zip-9, sdz-28, egl-5, alr-1, mir-57, lsy-27, tbx-11, egl-27, nhr-68, pal-1,
elt-1, mep-1, dsl-1, nhr-25, nhr-67, dhhc-10, nhr-23, tbx-8, cnd-1, F16B12.6, pbrm-1, sma-9, lin-26, isw-1, C50F7.5, swsn-7, nhr-69, die-1, lin-11, mel-28, hnd-1, ceh-36, dpl-1, dpy-31, rbm-26,
madf-10, lin-1, rad-54.L2, tlp-1, cep-1, cdc-5L, sup-37, ceh-21, pros-1, hlh-16, nfyb-1, eor-1, hlh-1, ama-1, fkh-4, lin-32, tbx-35, elt-2, moe-3, dmd-4, C25D7.10, zip-8, hmg-1.2, eef-1A.1, nhr-79,
pgp-3, ges-1, attf-2, ceh-16, attf-4, ceh-43, T22C8.3, lgmn-1, F21D5.9, ceh-41, ceh-32, tps-2, R144.3, unc-130, vab-7, lin-39, lin-13, glp-1, elt-6

Identifier: WBls:0000353
Parent terms: is a occurrent; is a C. elegans life stage occurring during gastrulation; part of gastrulating embryo Ce
